Organism: Gallus gallus
Source: Gene Ontology annotations
Aspect: biological process
Evidence codes: IBA biological aspect of ancestor; IEA electronic annotation; ISS sequence or structural similarity

Genes annotated directly (2):
- ACTR6 (ARP6 actin-related protein 6 homolog): involved in, IBA; IEA; ISS
- A0A8V1ALD4: involved in, IEA

Further genes annotated to more specific terms (5):
- BEND3 (BEN domain containing 3)
- DDX11 (DEAD/H-box helicase 11)
- SIRT1 (sirtuin 1)
- SIRT2 (sirtuin 2)
- SMARCA5 (SWI/SNF related, matrix associated, actin dependent regulator of chromatin, subfamily a, member 5)

GO term: nucleolus organization
A process that is carried out at the cellular level which results in the assembly, arrangement of constituent parts, or disassembly of the nucleolus.
Identifier: GO:0007000
Synonyms: nucleolus organisation
Parent terms: is a nucleus organization
Child terms with annotated genes: nucleolar chromatin organization (5)
